# cortisol biosynthetic process

Organism: Rattus norvegicus
Source: Gene Ontology annotations
Aspect: biological process
Evidence codes: IMP mutant phenotype; ISO sequence orthology

The chemical reactions and pathways resulting in the formation of cortisol, the steroid hormone 11-beta-17,21-trihydroxypregn-4-ene-3,20-dione. Cortisol is synthesized from cholesterol in the adrenal gland and controls carbohydrate, fat and protein metabolism and has anti-inflammatory properties.

Genes annotated directly (2):
- Cacna1h (calcium voltage-gated channel subunit alpha1 H): involved in, IMP PMID:19342457; ISO
- Cyp11b1 (cytochrome P450, family 11, subfamily b, polypeptide 1): involved in, IMP PMID:19342457

Genes annotated directly: involved in, ISO (4):
Cyp17a1, Cyp11b3, Cyp21a1, Cyp11b2

Shown not to apply (1):
- Cyp11b3 : involved in, ISO

Identifier: GO:0034651
Synonyms: cortisol biosynthesis; cortisol formation; cortisol synthesis
Parent terms: is a glucocorticoid biosynthetic process; is a primary alcohol biosynthetic process; is a cortisol metabolic process; is a ketone biosynthetic process; is a olefinic compound biosynthetic process; is a tertiary alcohol biosynthetic process
